Set: H3K27me3_CD4+ CD25+ CD127- Treg Primary Cells
Species: Homo sapiens
Database: Harmonizome dataset Roadmap Epigenomics Histone Modification Site Profiles
Set type: histone modification site profile
Association: gene-histone modification site profile associations by modification of histone near gene in cell or tissue
Measurement: histone DNA-binding by ChIP-seq

Genes (577):
C3orf36, NETO1, KCNK15, RNF150, COL4A6, LOC440461, FAM131C, DPY19L2, RANBP17, ZBED3, MIR1260A, EYA1, MOCS1, FAM216B, PPM1L, DCLK1, COL7A1, NOL3, NOS1, FNIP2, NKAIN2, PDE1C, PCDHAC1, PAK5, LOC643441,
SERPINB6, BAIAP3, SNX32, LPA, DPT, TBC1D8B, FIGN, JCAD, LOC441204, JAG2, BMP8A, DAB2, MVB12B, MIR4290, ARPIN-AP3S2, RMST, SFTPD, MAPK12, TRIM2, LGALS3, ME1, TMEM145, KITLG, ADORA2A-AS1, NOVA1,
FREM2, GPM6B, WFDC9, ARPIN, ELOVL7, LALBA, ADARB2, AADAT, MEP1B, LMTK1, IL13RA1, GNA14, FBXL7, CYP27C1, CDH2, GJB6, ZNF205, SEMA3B, KSR2, CDH6, FAM151B, PTCHD4, ACTL6B, DSG2, UNC5B,
FGF12, RSPO3, KCNB2, SEMA6D, GJB3, KIRREL1, ADAM6, CHPT1, FBLN2, IL11, C4orf36, RASSF8, DYSF, CLDN9, RAB26, FOS, COL6A5, TMEM51-AS1, OPRD1, APCDD1L, ELAVL4, INSRR, TBXT, CA3, SLC16A11,
SLC22A23, GRIN2D, CYP2S1, TJP2, SLC40A1, LAD1, CELSR3, PVR, SPATA6, SOSTDC1, NPTXR, PCDHB2, KCNQ4, SDC1, LINC00485, UNC80, OR51D1, GPT2, RBM24, CDC50B, ERICH5, SYT17, LCE2D, CDH1, CTNNA3,
PIR, KCNE3, DGKZ, SULF2, HUNK, L3MBTL1, NOTUM, NT5C1A, MAP2, MIR4780, GOLIM4, CLMB, MIR193B, XKR4, BCAR3, SLC19A4P, ABO, HECW1, GALNT9, TANC1, RNF217-AS1, ANGPT1, CRISPLD2, ZNF391, HOTAIRM1,
CIB4, NOBOX, FMNL2, RFX6, MARCHF11, TEF, HCN2, OCRL, BSND, FBN2, PALLD, NPB, MOGAT3, MIR663A, PLOD2, SNX12, HAP1, HOXA1, CPLX3, TSPAN12, HRG, PLSCR4, SIK1, HFM1, UPK3A,
RAG1, LOC100240735, AEBP1, MERTK, WFS1, SLC7A2, UPB1, CHRNE, SEC14L2, ANKUB1, WLS, ANKRD36BP2, KRTAP7-1, RAB32, MDFI, LRRC15, SNX16, ROR2, GSN, GPR153, SALL2, CDH11, NMUR1, ZNF629, FER1L6,
CCDC40, UNCX, ERICH3, DOCK3, KCNK12, CELF6, CXXC4, SNX7, CDC14B, FEZF2, RBPMS2, CLDN1, ALDH7A1, MFAP2, SORBS3, SRPX, LAMB2, LAMC3, RASD1, LOC148709, RAB3IL1, FAT4, HTR1B, KCNN2, STOX1,
PCDHB14, NPR3, BCAM, LINC03042, STAP1, P3H3, MIR4262, OR10P1, BCRP2, SMIM10, A4GALT, C6orf141, PREX2, HEYL, EGFLAM, FAM135B, CNFN, CMTM2, PRSS57, SH3GL2, KLK3, KCNJ12, GATA2, NPPC, ASAP2,
GNAS-AS1, GHR, GGN, ESRRG, MEIS1, HMGB3P1, ADAMTS9, GFI1, RNASE3, COL8A1, EYA2, COL25A1, FBXO17, PHLDA2, CLDN5, TMEM51, PRDM12, GALNT8, TBX3, PLXDC2, CNTN4, ZBTB47, MRGPRF, BMERB1, PSKH2,
LOC401463, CLIP2, PRKCG, IL18, LINC01553, ANKRD18B, FGF10, PDE10A, MITF, LPAR1, BOC, DKK2, NKAIN1, LINC02875, FAM171A2, MIR548AA2, TREM2, IL17C, MME, ANKK1, GAS2L1, DELEC1, SLC27A2, CACNG4, SHROOM3,
TTPA, NALF1, SPTBN1, SCGB1C1, PARM1, NEURL1B, MTARC2, COL24A1, ETNPPL, NCR3LG1, SLC7A3, NR3C2, SLC6A15, PALM3, RELN, CRLF1, CRMA, RGL3, FOXJ1, SH3BP4, CIMIP1, CALD1, B4GALNT3, GSX2, TMEM266,
FBP1, GAS7, CHRDL2, EDARADD, TNS3, MIR346, PID1, NEK5, NPW, KIF17, SCEL, SMAD9, CTSF, PCDHA13, THSD7A, COL4A5, PNMT, RYR2, LINC00473, FER, NPY, RASAL2, MAK, LRRC4, MESP2,
SLC25A27, TNFAIP6, LYPD1, FAT1, PRR35, CYP26A1, DOK6, MIR802, KCNJ6, LINC02693, SYNE1, MAGI2, GOLM1, RPRML, ZNF221, ZNF365, TLL1, TPTEP1, CLIC4, STC1, SMO, BMP8B, ADCY6, KCNT2, LOC653486,
CYP19A1, LOC100192426, ANPEP, UST, SLC37A2, CLDN25, ARHGAP36, SCN9A, LMOD1, HSD17B14, ADCY8, KCNA4, CRAMP1, SLITRK1, EFCC1, CYP7B1, C1QTNF12, MIR34C, PDGFA, GLS2, IFITM10, SLC34A2, RPRM, BACE1, DOK7,
NKX1-2, ROBO2, PROS1, TENM4, NPY2R, SP7, HS6ST3, GMNC, PTPRD, LOC151174, MIR198, RSPO1, NKAPL, PLA2G4A, GNG13, JMJD1C, PTPRN2, FAT2, DRD4, NPBWR1, TMEM26, RTP2, RHBDL3, CASC15, ADAMTS20,
OVOL1, MOS, BEAN1, ARHGAP6, LRRK2, NETO2, PODXL, RAB42, ARK2C, ASTN2, TMEM229A, MIR4752, KCNS2, ADAMTS3, PADI4, RASIP1, TM6SF2, NRG1, CDKL1, CD1B, IFNA5, FGG, EPB41L3, ESYT3, CARTPT,
CAMSAP3, FAM167A, CCR10, MMP2, PRKACB, PIGZ, MIR4787, KCNF1, GPR156, OPCML, NDP, ANGPTL2, CABLES1, ATOH1, CRIM1, RAPH1, FLJ41941, SERPINA11, HAO2, EDAR, CAPN8, KLRG2, MMP16, RASL10B, EPHA5,
IFT43, KIRREL2, SHC2, JAM2, NAV1, ZFR2, CD302, TNFRSF10C, KRTAP9-3, RPS6KA2, MDGA2, DLGAP4, THRB, ZNF204P, NMRK2, SHISA6, UGGT2, CNR1, ST3GAL6, DOC2B, NRAD1, FLNC, PCDHB19P, PDGFC, LRIT2,
COXFA4L2, TIMP2, OLFM1, DOCK1, DEUP1, KCNMB4, LILRA4, SLC17A1, ME3, OTOGL, ESX1, PATE4, PLPPR3, TMPRSS2, GJB5, TMEM130, GLI3, F11, PDZRN4, RNF175, SH3GL3, SLC5A8, GNG11, WTIP, LOC729739,
TCEA3, PTPRU, RIPOR1, SNX22, CHST13, SFRP5, CACNB2, DIXDC1, HMGN2P46, LOC643387, KBTBD11, PLXND1, SYTL2, LRRC75B, RASL12, RAB11FIP4, TRPM8, BMI1, SLC18A3, OPRK1, GUCY1B1, MS4A6A, KIRREL3, KLHL13, GJD4,
HTR3A, FNDC5, NEXMIF, TTC34, TMEM235, ADGRG7, PEX5L, ELAVL2, CADPS2, CPN1, SLC24A2, NDRG4, GABRA5, DENND5A, LILRB2, CGNL1, SEMA5A, GAL, WDR72, LCNL1, KLHL35, C1QTNF4, PAWR, ANGPTL4, UGT1A6,
SAV1, EML6
